H3K36me3 fibroblast of lung hg19
Homo sapiens, Enrichr library ENCODE Histone Modifications 2015

Set type: genes marked by a histone modification in a cell type, from ChIP-seq
Resource: http://genome.ucsc.edu/ENCODE/downloads.html

Genes (1999):
A1BG-AS1, ABCA7, ABCB10, ABHD11, ABHD16B, ACAA1, ACAA2, ACACA, ACAD10, ACAD11, ACAD8, ACAD9, ACADM, ACADS, ACAP3, ACAT1, ACAT2, ACD, ACKR4, ACP2, ACRBP, ACTR1A, ADAM32, ADAMTS14, ADARB1,
ADCY3, ADCY9, ADH1B, ADH5, ADI1, ADIG, ADIRF, ADNP, ADRA1B, ADRA1D, ADSL, ADSS2, AFMID, AGAP2-AS1, AGBL5, AGER, AGPAT1, AHNAK2, AIFM1, AIFM2, AIFM3, AIP, AKR1A1, AKR7A2P1, ALAS1,
ALG12, ALKBH6, ALOX12, AMELX, AMELY, AMOTL1, AMOTL2, AMY2B, ANAPC2, ANAPC4, ANAPC5, ANAPC7, ANGPTL7, ANGPTL8, ANKRD30BL, ANKRD33B, ANKRD34A, ANKRD34C, ANO8, ANP32B, ANTKMT, ANXA2R, AP2A1, AP2M1, AP4B1,
APBA2, APBA3, APLF, APMAP, APOBEC3B, APOBEC3D, APOL6, APOLD1, APTX, ARF6, ARFGAP1, ARHGAP21, ARHGDIA, ARHGDIG, ARHGEF10, ARHGEF11, ARHGEF12, ARHGEF17, ARHGEF25, ARHGEF40, ARL10, ARL4D, ARL8A, ARMC5, ARMCX1,
ARMCX2, ARMCX3, ARMCX4, ARMCX5, ARMCX6, ARPC4, ARPC4-TTLL3, ARSA, ASH2L, ATF1, ATF2, ATF4, ATF5, ATG3, ATG4B, ATG5, ATG7, ATIC, ATL1, ATL3, ATN1, ATP10A, ATP5F1C, ATP5ME, ATP5MF-PTCD1,
ATP6V0E1, ATP6V0E2, ATXN7L1, ATXN7L3, ATXN7L3B, AURKAP1, AVPI1, B4GALT7, BABAM1, BACC1, BAG5, BANF1, BANP, BAZ1B, BAZ2A, BCKDK, BCL10, BCL3, BFAR, BICDL3P, BIRC6, BLTP2, BOP1, BRD10, BRD9,
BRICD5, BRWD1, BRWD3, BTBD1, BTBD16, BTBD6, BTBD7, BTF3L4, BTN2A1, BYSL, C11orf24, C11ORF48, C12orf57, C14orf132, C18ORF21, C18orf32, C19orf25, C19orf33, C1orf74, C1QTNF12, C1QTNF3, C1RL-AS1, C22orf39, C6orf120, C8orf33,
C8orf58, C8orf76, C9orf43, CACNB1, CACNB3, CALM3, CALR, CAMK2N1, CAPN2, CASS4, CATSPERQ, CAVIN3, CBLN3, CBX5, CBX8, CCAR1, CCBE1, CCDC137, CCDC142, CCDC183, CCDC22, CCDC51, CCDC61, CCDC85B, CCDC89,
CCM2, CCN1, CCN2, CCNF, CCT6A, CCT6A2P, CCT7, CD24, CD248, CD276, CD320, CDC26, CDC27, CDC42EP2, CDC6, CDCA4, CDH11, CDK2AP2, CDK3, CDK7, CDKN2A-AS1, CDKN2AIP, CDR1, CEACAM19, CENPN,
CENPT, CEP104, CEP192, CEP43, CEP76, CEPT1, CETN2, CFAP184, CFAP57, CFL2, CFLAR-AS1, CHD1, CHEK1, CHEK2, CHERP, CHML, CHMP4A, CHST2, CHTOP, CIAO2B, CITED2, CIZ1, CKAP2, CKMT2, CLASRP,
CLDN4, CLEC14A, CLK2, CLPTM1L, CLSTN3, CLTA, CMC2, CMTM1, CNN2, CNOT2, CNOT7, CNP, CNPPD1, CNPY2, CNRIP1, CNTD1, CNTRL, COA3, COASY, COL10A1, COL4A2, COQ4, COQ8B, CORO6, CORO7,
CORO7-PAM16, COX14, COX20, COX7C, COX8A, CRCP, CREB3L1, CREBZF, CRELD2, CRISPLD2, CRK, CROCCP2, CRYAB, CRYZ, CS, CSKMT, CSNK1G2-AS1, CSTF2T, CTC1, CTDNEP1, CTRL, CTSA, CTTNBP2NL, CTXN1, CUEDC1,
CUL4A, CUTA, CXCL2, CYB561D1, CYB5D1, CYB5R3, CYBC1, CYCSP52, CYGB, CYP1B1, CYP4V2, DAPK2, DAPK3, DAZAP2, DCAF13, DCLK2, DCLRE1B, DCTN2, DCTN5, DCTPP1, DCXR, DDAH2, DDIT4, DDX24, DDX56,
DENND2A, DENND4B, DENND4C, DERA, DERL2, DFFB, DGKD, DGUOK, DHCR7, DHFR2, DHRS1, DHRS4-AS1, DHX8, DHX9, DIP2C-AS1, DISC2, DLEU2, DNAAF2, DNAJA3, DNAJB14, DNAJB9, DNAJC21, DNAJC3, DNAJC4, DNASE1L1,
DND1, DOCK1, DOCK7, DOK1, DOP1B, DQX1, DSTNP2, DTX2P1-UPK3BP1-PMS2P11, DUSP1, DUSP3, DUSP5, DUSP6, DVL1, DVL2, DXO, DYNC1LI2, DYNLT4, DYRK1B, E2F6, EAF1, EBLN2, EBNA1BP2, EBP, EDC4, EDF1,
EEF1AKMT1, EEF1G, EEPD1, EGLN2, EGR1, EHD2, EIF1AD, EIF3I, EIF3K, ELAC1, ELAC2, ELF2, ELMOD3, ELP5, EMC3, EMC9, EME1, ENC1, ENTREP3, ENY2, EPM2AIP1, ERAL1, ERG28, ERGIC3, ERICH1,
ERRFI1, ESPL1, ESRRA, EXOC7, EXOC8, EXOG, EXOSC2, EXOSC4, EXOSC6, EXOSC7, FAAP20, FABP3, FADD, FAF2, FAIM, FAM110A, FAM110B, FAM120B, FAM131A, FAM174C, FAM193A, FAM216A, FAM24B, FAM24B-CUZD1, FAM32A,
FAM43A, FAM50A, FAM50B, FAN1, FANCD2, FAU, FBLL1, FBRS, FBXL14, FBXL8, FBXO22-AS1, FBXO31, FBXO48, FCER1G, FDX2, FECH, FEM1A, FERMT2, FGF7, FGFRL1, FHL3, FIBCD1, FIBP, FIZ1, FJX1,
FKBP1A, FKBP1A-SDCBP2, FKBP2, FLACC1, FLJ21408, FLJ90757, FMN1, FOXD2-AS1, FOXF1, FOXF2, FOXL1, FOXRED2, FRS2, FRS3, FRY, FSCN3, FST, FTH1, FTH1P3, FTL, FUS, FUT4, FZD2, FZD5, FZD7,
G6PD, GABARAP, GABPB1-IT1, GABPB2, GADD45B, GAK, GALK1, GALNT1, GALNT4, GALR2, GAMT, GANAB, GAPVD1, GASK1B, GATD1, GBA1, GBF1, GCNA, GDPD3, GEM, GET3, GFAP, GFER, GGA3, GGN,
GLA, GLUD1, GLYR1, GMEB2, GMNN, GNA13, GNAS, GNRH2, GON4L, GORASP1, GP1BB, GPAA1, GPALPP1, GPKOW, GPN3, GPNMB, GPR135, GPR137, GPR146, GPR180, GPRIN1, GPS1, GPS2, GPX7, GRAMD1A,
GREM1, GRN, GSK3B, GSTK1, GSX2, GTF2H1, GTF3C5, GTPBP3, GTPBP6, GUSB, H2AZ1, H3-3B, H3C6, HAUS2, HBQ1, HCCS, HCFC1R1, HCG25, HDAC1, HDAC3, HDAC4, HDAC5, HDAC6, HDAC7, HDHD3,
HEBP2, HELZ2, HERPUD2, HHIPL2, HIF1A-AS2, HIGD1B, HIGD2A, HIGD2B, HINT2, HINT3, HLA-E, HMGN2P46, HMGN4, HNRNPA1, HNRNPA1P10, HNRNPA2B1, HNRNPUL2-BSCL2, HOXA3, HOXA5, HOXA7, HOXB2, HOXB3, HOXB6, HP1BP3, HPDL,
HPS5, HRCT1, HSCB, HSD11B2, HSD17B14, HSF1, HSF5, HSPA13, HSPA5, HSPB1, HSPB2, HSPB2-C11orf52, HSPB7, HTR2B, HTRA4, HTT-AS, HUS1, HYAL3, IDH3A, IDH3B, IFI27L1, IFITM1, IFITM2, IFITM3, IGFLR1,
IKBKG, IL10RB, IL11RA, IL12A, IL17RC, IL4I1, IL6ST, ILF3, IMPDH2, INAFM1, INE1, INKA1, INKA2, INPP5A, INPP5B, INPP5E, INPP5K, INSIG1, INTS15, IP6K2, IPO4, IQCN, IRF2BP1, IRF9, ISG20,
ISLR, ISYNA1, ITFG1, ITFG2, ITGA10, ITPKC, JAM3, JDP2, JMJD6, JTB, JUN, JUNB, KANK2, KANSL2, KBTBD4, KBTBD6, KBTBD7, KCNAB3, KCNE4, KCNRG, KCTD12, KDELR3, KDM6B, KHNYN, KIAA0513,
KIAA1549L, KIAA1586, KIF4A, KIFC2, KLF16, KLHL9, KLRA1P, KRT10-AS1, KRTCAP2, LAG3, LAMTOR2, LAMTOR5, LARS2, LASP1, LAT, LDOC1, LENEP, LGALS1, LHFPL2, LIMK1, LINC00102, LINC00235, LINC00273, LINC00327, LINC00515,
LINC00652, LINC02878, LINC02913, LINC03033, LINC03124, LMNB1, LOC100128881, LOC100129046, LOC100129250, LOC100129387, LOC100129518, LOC100129845, LOC100130197, LOC100130348, LOC100130581, LOC100130872, LOC100130894, LOC100131193, LOC100132273, LOC100132891, LOC100133311, LOC100133315, LOC100133445, LOC100133957, LOC100134015,
LOC100192204, LOC100216546, LOC100270804, LOC100271836, LOC100287616, LOC100288432, LOC100288637, LOC100289019, LOC100306951, LOC100335030, LOC100379224, LOC100499489, LOC100505624, LOC100505676, LOC100505806, LOC100505815, LOC100505841, LOC100506012, LOC100506046, LOC100506469, LOC100506472, LOC100506548, LOC100506668, LOC100506713, LOC100506810,
LOC100506844, LOC100506994, LOC100507577, LOC100630918, LOC143666, LOC144438, LOC147727, LOC150197, LOC150381, LOC150776, LOC153684, LOC158376, LOC256880, LOC283553, LOC283731, LOC284009, LOC284801, LOC285954, LOC339874, LOC340073, LOC390940, LOC399815, LOC400236, LOC400550, LOC400657,
LOC401320, LOC401588, LOC439990, LOC646862, LOC727896, LOC728723, LOC728758, LOC729603, LOC729852, LOXL1, LPAR6, LRP5L, LRRC2, LRRC37B, LRRC4, LRRC57, LRRC66, LRRD1, LRRK1, LRRN4CL, LSM11, LYL1, LYRM2, LYSMD1, LYVE1,
MAB21L1, MAB21L2, MADD, MAF1, MAMDC2, MAN2B1, MAP1LC3B, MAP3K10, MAPK13, MAPK3, MAPK6, MAPRE1, MARVELD2, MAT2A, MBD1, MBD3, MCCD1, MCEE, MCM5, MCRIP1, MDH1, MDH2, MDP1, MEA1, MEAF6,
MED11, MED20, MED26, MEG8, METRN, METTL23, METTL6, MGAT1, MGC12916, MGC15885, MGC16275, MGRN1, MIB2, MICALL1, MIDN, MIMS2, MIR100, MIR103A1, MIR103B1, MIR1178, MIR1185-2, MIR1207, MIR1237, MIR1245A, MIR1245B,
MIR1248, MIR1249, MIR1260B, MIR1296, MIR130A, MIR130B, MIR135A1, MIR141, MIR144, MIR149, MIR1539, MIR17, MIR181A1, MIR181B1, MIR186, MIR18A, MIR1914, MIR192, MIR194-2, MIR195, MIR199B, MIR19A, MIR19B1, MIR200C, MIR20A,
MIR21, MIR2110, MIR2116, MIR214, MIR22, MIR23A, MIR23AHG, MIR24-2, MIR26B, MIR27A, MIR301B, MIR302A, MIR302B, MIR302C, MIR302D, MIR30C1, MIR30C2, MIR31, MIR3115, MIR3117, MIR3120, MIR3121, MIR3122, MIR3124, MIR3125,
MIR3126, MIR3127, MIR3128, MIR3129, MIR3130-1, MIR3130-2, MIR3136, MIR3138, MIR3145, MIR3146, MIR3151, MIR3152, MIR3153, MIR3154, MIR3157, MIR3162, MIR3165, MIR3167, MIR3170, MIR3173, MIR3175, MIR3176, MIR3177, MIR3178, MIR3183,
MIR3184, MIR3186, MIR3187, MIR3189, MIR3190, MIR3191, MIR3192, MIR3194, MIR32, MIR3202-1, MIR3202-2, MIR320A, MIR320E, MIR331, MIR33A, MIR3620, MIR3648-1, MIR367, MIR3677, MIR3679, MIR3685, MIR3687, MIR381, MIR3916, MIR3926-1,
MIR3926-2, MIR3939, MIR3940, MIR424, MIR4253, MIR4254, MIR4256, MIR4257, MIR4258, MIR4260, MIR4262, MIR4263, MIR4265, MIR4266, MIR4269, MIR4271, MIR4273, MIR4284, MIR4289, MIR4292, MIR4295, MIR4296, MIR431, MIR4315-1, MIR4315-2,
MIR4316, MIR4322, MIR4329, MIR4441, MIR4450, MIR4458, MIR4482, MIR4486, MIR4505, MIR4513, MIR4517, MIR451A, MIR451B, MIR455, MIR4632, MIR4636, MIR4642, MIR4648, MIR4653, MIR4657, MIR4658, MIR4659A, MIR4659B, MIR4665, MIR4667,
MIR4672, MIR4676, MIR4680, MIR4694, MIR4700, MIR4712, MIR4717, MIR4721, MIR4730, MIR4732, MIR4740, MIR4742, MIR4747, MIR4748, MIR4750, MIR4751, MIR4754, MIR4757, MIR4759, MIR4765, MIR4773-1, MIR4773-2, MIR4784, MIR487B, MIR497,
MIR503, MIR503HG, MIR539, MIR548AI, MIR548D1, MIR548K, MIR553, MIR554, MIR555, MIR570, MIR589, MIR590, MIR601, MIR610, MIR623, MIR628, MIR634, MIR637, MIR641, MIR647, MIR663A, MIR663B, MIR671, MIR711, MIR744,
MIR761, MIR769, MIR770, MIR889, MIR920, MIR92A1, MIR940, MIR941-1, MIR941-2, MIR941-3, MIR941-4, MIR942, MIRLET7D, MITD1, MLLT10P1, MLX, MMAB, MMP14, MORC2, MORN1, MPDU1, MPHOSPH10, MPRIP, MRPL11, MRPL12,
MRPL17, MRPL18, MRPL27, MRPL30, MRPL4, MRPL46, MRPL49, MRPL9, MRPS11, MRPS12, MRPS16, MRPS21, MRPS24, MRPS25, MRPS26, MRPS6, MRPS7, MRRF, MSC, MSH3, MSL3B, MSRB2, MST1R, MT1E, MT1X,
MT2A, MTERF1, MTFR1L, MTG2, MTHFD1L, MTHFS, MTRES1, MTRNR2L2, MTSS2, MUL1, MVK, MVP, MYL5, MYO1G, MZT2A, N4BP2L2, N4BP2L2-IT2, NAA30, NAA38, NAA80, NACA, NACC1, NADSYN1, NBPF1, NBPF10,
NBPF15, NCAPH2, NCBP3, NCS1, NDUFA13, NDUFA6, NDUFAF4, NDUFAF5, NDUFS3, NDUFV3, NEK1, NEK2, NEK3, NEK4, NEK5, NEK6, NEK7, NEK9, NELFB, NEU1, NEU3, NEURL2, NEXN, NFYC, NGDN,
NGLY1, NICOL1, NIPSNAP1, NIT2, NKAPL, NKIRAS1, NKRF, NLGN2, NLK, NLRC3, NLRC5, NLRP10, NMI, NOL7, NOP16, NOP9, NOXA1, NPFF, NPHP3-ACAD11, NQO1, NR1H3, NR2C1, NR2C2, NR2C2AP, NR2E3,
NR2F1-AS1, NRF1, NRSN2, NSMF, NSUN2, NT5C, NT5C1B, NT5C1B-RDH14, NTN3, NUAK1, NUAK2, NUCB1, NUDCD1, NUDCD2, NUDCD3, NUDT16, NUDT18, NUFIP1, NUP62, NUPR1, NUS1, NXF1, NXNL2, NXPH4, OAZ3,
OBSL1, OCEL1, ODAD3, OFD1, OIP5-AS1, OR2F2, ORAI1, ORAI2, ORAI3, OSTC, OXA1L, OXLD1, OXSM, P3H4, P4HB, PABPC1L, PABPN1, PAGR1, PAK6, PALB2, PALM2AKAP2, PAQR4, PAQR6, PAQR7, PARD6A,
PARP1, PARP2, PARP3, PARP4, PARP6, PARP9, PARVA, PARVB, PARVG, PASK, PAX4, PAXX, PBX2, PCBP1, PCBP1-AS1, PCDHGA6, PCDHGB4, PCDHGB7, PCED1A, PCGF1, PCOLCE, PCP2, PDF, PDHX, PDLIM4,
PDPK1, PDXK, PDXP, PDZD11, PEX10, PEX12, PEX26, PFAS, PGGHG, PHETA2, PHF23, PHF3, PHKB, PHLDA3, PI4KA, PIAS2, PIAS3, PIAS4, PIBF1, PIGB, PIGY, PIK3C2A, PIM1, PIM2, PITPNM1,
PKNOX1, PLBD2, PLCB2, PLEC, PLEKHA2, PLEKHG4, PLP2, PLPP5, PMF1, PMF1-BGLAP, PMS2CL, PMS2P1, POLD4, POLE3, POLE4, POLR1H, POLR2H, POLR2I, POMP, POP1, POP5, POP7, POT1, PP14571, PPDPF,
PPFIA1, PPIA, PPIB, PPM1G, PPM1M, PPP1CA, PPP1R14B, PPP1R15B, PPP1R27, PPP1R37, PPP1R3D, PPP1R3F, PPP3CA-DT, PPP3CB, PPP4R2, PPP6C, PPRC1, PQBP1, PRCD, PRDM6, PRDX2, PRDX5, PRKCSH, PRMT2, PRMT2IP,
PRMT3, PRMT5, PRMT6, PRMT7, PROB1, PROCA1, PROSER3, PRPF31, PRPF4, PRPF6, PRPH2, PRR34, PSENEN, PSG4, PSMA6, PSMC3IP, PSME2, PSME3, PTGER1, PTGER4, PTPN2, PTPN6, PTPRA, PTPRCAP, PTPRJ,
PTX3, PURA, PWARSN, PXDN, QRICH2, QSER1, RAB1B, RAB3A, RAB3D, RAB3GAP1, RAB3GAP2, RABAC1, RABEPK, RABGGTA, RABGGTB, RABIF, RABL6, RAC3, RACK1, RAD17, RAD23A, RAD54L2, RAD9A, RALGPS2, RANBP10,
RANGRF, RAPGEFL1, RBIS, RBM18, RBM38, RBM4, RBM8A, RDH10, REC8, REP15, RER1, RETSAT, REXO1, RFNG, RHOB, RIN1, RING1, RIT1, RNASEK, RNASEK-C17orf49, RNF113A, RNF113B, RNF151, RNF5P1, RNFT1,
ROCK1P1, RPA4, RPL13A, RPL13AP5, RPL13P5, RPL15, RPL17, RPL17-C18orf32, RPL21, RPL21P28, RPL23, RPL23AP32, RPL23AP64, RPL24, RPL26, RPL29, RPL36A-HNRNPH2, RPL38, RPL41, RPL6, RPL7, RPL8, RPLP0, RPLP1, RPLP2,
RPP25L, RPS12, RPS13, RPS15A, RPS27, RPS27L, RPS5, RPS6KA4, RPS9, RRAGA, RRP7A, RRS1, RTF2, RTL5, RTL8C, RTL9, RUNX1, S100A13, SAC3D1, SAMD1, SAP30BP, SARM1, SARS2, SART1, SART3,
SAT2, SCAF1, SCAMP1, SCAMP3, SCARNA15, SCARNA17, SCARNA2, SCARNA27, SCARNA3, SCARNA5, SCARNA7, SCFD1, SCML1, SCML2, SCN1B, SCN8A, SCN9A, SCNM1, SCNN1D, SCOC, SCPEP1, SCRIB, SDC4, SDF2, SDF2L1,
SDR39U1, SELENOH, SEMA5A, SENP8, SEPHS2, SEPTIN10, SERBP1, SERPINB1, SERPINB8, SERPIND1, SF3B6, SFXN1, SFXN2, SFXN4, SGPL1, SGTA, SH3BP1, SH3GL1P2, SH3TC2, SHANK2, SHARPIN, SHPRH, SIDT2, SIGLEC15, SIRT7,
SKOR1, SLBP, SLC13A3, SLC22A1, SLC23A3, SLC25A32, SLC25A5-AS1, SLC27A5, SLC33A2, SLC34A3, SLC35B2, SLC3A2, SLC50A1, SLC5A3, SLC6A8, SLC7A6OS, SLED1, SLIT2-IT1, SMAD7, SMDT1, SMG8, SMPD4, SNAP29, SNHG14, SNHG28,
SNHG29, SNHG7, SNHG9, SNORA10, SNORA11, SNORA16A, SNORA17A, SNORA17B, SNORA20, SNORA21, SNORA22, SNORA23, SNORA24, SNORA25, SNORA26, SNORA27, SNORA28, SNORA29, SNORA2A, SNORA2B, SNORA2C, SNORA30, SNORA31, SNORA32, SNORA33,
SNORA37, SNORA38, SNORA38B, SNORA3B, SNORA4, SNORA40, SNORA41, SNORA44, SNORA46, SNORA47, SNORA48, SNORA49, SNORA50A, SNORA50C, SNORA51, SNORA52, SNORA53, SNORA54, SNORA55, SNORA56, SNORA57, SNORA58, SNORA59A, SNORA59B, SNORA5A,
SNORA5B, SNORA5C, SNORA60, SNORA61, SNORA62, SNORA63, SNORA64, SNORA65, SNORA66, SNORA67, SNORA68, SNORA69, SNORA70, SNORA70B, SNORA70G, SNORA71A, SNORA71B, SNORA71E, SNORA72, SNORA75, SNORA77, SNORA78, SNORA79, SNORA7A, SNORA7B,
SNORA80A, SNORA80E, SNORA81, SNORA84, SNORA9, SNORD100, SNORD101, SNORD107, SNORD113-6, SNORD113-7, SNORD113-9, SNORD114-1, SNORD114-10, SNORD114-11, SNORD114-12, SNORD114-13, SNORD114-14, SNORD114-15, SNORD114-16, SNORD114-17, SNORD114-18, SNORD114-19, SNORD114-2, SNORD114-20, SNORD114-21,
SNORD114-22, SNORD114-23, SNORD114-24, SNORD114-25, SNORD114-26, SNORD114-27, SNORD114-28, SNORD114-29, SNORD114-30, SNORD114-31, SNORD114-4, SNORD114-5, SNORD114-6, SNORD114-7, SNORD114-8, SNORD116-2, SNORD116-21, SNORD116-22, SNORD116-23, SNORD116-25, SNORD116-26, SNORD116-3, SNORD116-6, SNORD116-7, SNORD116-9,
SNORD117, SNORD119, SNORD123, SNORD138, SNORD15B, SNORD17, SNORD19B, SNORD1A, SNORD1B, SNORD1C, SNORD20, SNORD21, SNORD22, SNORD25, SNORD26, SNORD27, SNORD28, SNORD29, SNORD30, SNORD31, SNORD32A, SNORD33, SNORD34, SNORD35A, SNORD35B,
SNORD36A, SNORD36C, SNORD38A, SNORD38B, SNORD42A, SNORD44, SNORD45A, SNORD45B, SNORD45C, SNORD46, SNORD47, SNORD49A, SNORD49B, SNORD4A, SNORD4B, SNORD50A, SNORD52, SNORD53, SNORD55, SNORD56, SNORD57, SNORD58A, SNORD58B, SNORD58C, SNORD59A,
SNORD59B, SNORD65, SNORD66, SNORD69, SNORD7, SNORD75, SNORD76, SNORD77, SNORD78, SNORD79, SNORD80, SNORD81, SNORD83B, SNORD86, SNORD88A, SNORD88B, SNORD88C, SNORD97, SNORD99, SNRNP200, SNRNP40, SNRPB, SNX16, SNX18, SNX21,
SOAT2, SOCS3, SOWAHC, SPAG5, SPAG5-AS1, SPART, SPATA13, SPATA17, SPATA20, SPATA21, SPATA25, SPATA2L, SPCS2, SPHAR, SPON2, SPRED3, SPRTN, SPRY1, SPRY3, SPTAN1, SRD5A1, SRF, SRM, SRSF6, SRSF7,
SSR2, ST20-AS1, ST20-MTHFS, ST7-AS1, ST7-AS2, ST7-OT3, STING1, STON2, STPG4, STX4, STX7, SUGT1, SUMO4, SUPT6H, SUSD1, SYCE1L, SYF2, SYTL2, TAB1, TADA3, TAF2, TAF7, TAFAZZIN, TAGLN, TAS2R19,
TAS2R5, TATDN2, TBC1D13, TBCC, TBX2, TBX6, TBXA2R, TCEAL3, TCEAL8, TCEAL9, TCF20, TCTN2, TDP1, TEDC2, TERB1, TERF2, TESK1, TET3, TEX261, TEX38, TFAM, TFPI, TFPT, TGFBR2, TGFBRAP1,
TGM1, THAP11, THAP4, THAP5, THG1L, THOC6, THOP1, THRSP, THSD4, THUMPD3, TIAM2, TICAM1, TICAM2, TIMM10, TIMM17B, TK1, TLE5, TM4SF4, TM7SF2, TM9SF1, TM9SF2, TMA7, TMBIM6, TMCO1, TMED10P1,
TMED4, TMED6, TMEM106A, TMEM119, TMEM120A, TMEM134, TMEM141, TMEM147, TMEM14B, TMEM14EP, TMEM167A, TMEM167B, TMEM170A, TMEM170B, TMEM185B, TMEM223, TMEM234, TMSB10, TMSB4X, TMSB4Y, TNFRSF14, TNIP1, TOB2P1, TOE1, TOMM34,
TOR1AIP1, TOR4A, TPM4, TPST2, TRADD, TRAPPC1, TRAPPC2, TRAPPC5, TRIM4, TRIM44, TRIM5, TRIM65, TRIOBP, TRIP13, TRMT1, TRMT10C, TRMT112, TRNAU1AP, TRUB2, TSLIG1, TSPAN3, TSPYL4, TSPYL5, TSR2, TSSK4,
TSSK6, TSTD1, TTC21A, TTC31, TTLL11, TTLL5, TTTY10, TTTY12, TTTY13, TUBA1B, TUBB2A, TUBGCP2, TUG1, TULP3, TXLNGY, TXNDC12, TXNRD3, TYRO3P, TYW3, U2AF1L4, UBA52, UBALD1, UBB, UBC, UBE2A,
UBE2L6, UBE2S, UBE2V1, UBFD1, UBL4A, UBN1, UBQLN2, UCKL1-AS1, UCN, UGCG, UGDH, UGP2, UPF3A, UPK1A, UQCC3, UQCR11, USE1, USP21, USP9Y, UTP14C, UTP20, UTP25, UXT, VAPB, VEGFB,
VEGFD, VEZF1, VPS11, VPS16, VPS18, VPS37A, VPS39, VPS4A, VTI1A, WASH2P, WDR18, WDR27, WDR36, WDR37, WDR83, WDR83OS, WDR97, WDSUB1, WNK1, WNK4, WNT5B, XRCC1, XRRA1, YDJC, YIF1A,
YJU2, YOD1, YPEL3, YWHAQ, YY1, YY2, ZBTB20-AS1, ZBTB3, ZC3H10, ZC3HAV1, ZCCHC17, ZCCHC3, ZCCHC4, ZDHHC3, ZDHHC6, ZFAND1, ZFAND5, ZFAT, ZFP28, ZGLP1, ZMIZ2, ZNF137P, ZNF181, ZNF202, ZNF211,
ZNF213, ZNF217, ZNF251, ZNF26, ZNF266, ZNF268, ZNF283, ZNF302, ZNF383, ZNF394, ZNF436-AS1, ZNF439, ZNF446, ZNF449, ZNF469, ZNF470, ZNF490, ZNF496, ZNF500, ZNF511, ZNF512B, ZNF513, ZNF542P, ZNF557, ZNF561,
ZNF577, ZNF579, ZNF584, ZNF586, ZNF593, ZNF598, ZNF609, ZNF654, ZNF674, ZNF689, ZNF696, ZNF7, ZNF747, ZNF76, ZNF768, ZNF771, ZNF773, ZNF777, ZNF785, ZNF791, ZNF8, ZNF805, ZNF865, ZNHIT2
